# FOXO3 (forkhead box O3)

Organism: Homo sapiens
Source: ChEA3 tissue library, skin
Content: genes co-expressed with the factor in samples of this tissue

Co-expressed genes (300):
PDZD2, CASZ1, FOSL2, GAREM1, KIAA1671, TXNIP, FHIP1A, CLDN1, ZBTB16, PTK2B, PPL, IL20RA, TACC2, BCL6, SNRK, SPTBN2, TRIM35, CELSR2, PARD3, AHNAK2, PNRC1, IFFO2, LAMB4, LRP4, RXRA,
MFSD6, MYO5B, EPPK1, WNK1, DOCK9, MEGF9, MAST4, ABLIM1, COBL, IL36R, CEBPA, TINCR, NECTIN4, RALGAPA2, EPHB3, HIPK3, LNX1, KIF13B, RNF225, BICD2, MRTFB, STRN, EXOC6B, DSP, CAST,
SLC46A2, GRHL2, GAB1, NDRG2, GRHL3, EVPL, KLF3, IL1R2, RALBP1, TIAM1, TET3, MED13L, KDM7A, AFF1, FOXO1, PDK4, ARHGEF12, CYP26B1, THBD, ARHGEF5, WDFY3, TG, TCP11L2, TFCP2L1, DSC3,
ZNF750, EFCAB14, EGR3, MCC, GATA3, LRIG3, POF1B, ALDH3A2, HR, FOXN3, HIP1R, PLXDC2, MED13, RP11-98L5.5, ETS2, SCEL, NOTCH3, ARHGAP32, SVIL, CTNND1, ESYT3, IL34, PATJ, PPM1L, ABCA12,
RASSF5, TRIM29, FGFR2, PPP1R13B, PLB1, PHYHIP, EXPH5, HOPX, SH3BGRL2, CH507-42P11.8, ACVR1B, SCNN1B, PTGER3, ATP13A4, SACK1B, ATP11B, DEGS2, XKRX, PIK3R1, PERP, CLIP1, RELCH, TET2, GCSAM, VPS13D,
C3orf52, ZBTB7C, RMND5A, MYH14, PARD6G, KY, HLF, BACH1, KLF4, ARHGEF34P, KAT6A, CCDC6, FCGBP, FHDC1, EPS8L1, IRX3, CALCOCO1, LONRF1, ZBTB7B, YBX3, GRHL1, NCOA3, NCOA2, TACSTD2, LCE5A,
RNF103, MTMR3, ACOX1, IRX5, SH3RF2, PIK3C2B, EGLN3, ARHGEF37, DUSP1, NBEAL2, PELI1, SETBP1, BRAF, CREBBP, CERS3, RAPH1, NFIB, RORC, RAPGEF5, SH3D19, AFDN, CCSER2, RNF144B, ARAP2, ITPR3,
DSG1, MTUS1, BRD1, KIAA1217, H6PD, KRT80, MID2, JMY, SMPD3, JUNB, LNPEP, LIPK, RAB11FIP1, WASL, MEF2A, SLC39A2, RAPGEFL1, SGMS1, PTPN3, INSR, IL22RA1, SP8, PIK3C2G, PKP1, ZNRF2,
TGM5, JUP, BEST2, DENND4C, TMPRSS11F, DIP2B, ATG2B, FRMD4B, PLA2G4F, ABCG1, GPRIN2, NCCRP1, MARF1, KLF5, FEM1B, SLC12A6, PIM1, GSDMA, BTG1, PLEKHG1, RAB27B, EPN2, RHOB, CRY2, NEURL1B,
TMPRSS13, CEBPD, IL37, SACK1F, SIK3, MAP3K2, PLEKHA7, ETV3, TTC22, RALGAPA1, NOTCH2, CRYBG2, PER1, FAT2, KLF9, HS3ST6, ISM1, BACH2, GRIP1, PSAPL1, TP63, KLF11, KLF13, FBXL3, SP1,
GGT6, NOD2, SACK1G, RORA, AFF4, ARHGAP5, SOX9, TMEM86A, FZD1, SYNE2, LCE1C, ATP6V1C2, SOWAHC, IL17RE, PRRG4, C15orf62, VAV3, NEU2, NMNAT3, MBNL3, CERS6, CDS1, ATP6V1B1, ELOVL7, MAOA,
TMEM154, SPRY1, ITM2B, CNOT6L, ASPRV1, ARHGAP27, DSC1, DEPTOR, TSC22D3, FGFR3, CHP2, MXD1, OVCH2, MICAL2, ANXA9, UBN2, SLC6A2, TJP1, TPPP, HIVEP1, ENSAP1, WFDC5, LGALSL, BCL11B, UNC93A
